# Microcephaly

Organism: Homo sapiens
Source: Enrichr library GeDiPNet 2023
Set type: genes associated with a disease
Resource: http://gedipnet.bicnirrh.res.in/

Genes (886):
AAAS, AARS1, ABCC8, ACADSB, ACD, ACE, ACSF3, ACTB, ACTG1, ACTG2, ACTL6B, ADAMTSL1, ADAR, ADD3, ADNP, ADSL, AFG2A, AGA, AGGF1, AGMO, AGT, AGTR1, AHCY, AHSG, AIMP1,
AIMP2, ALDH18A1, ALDH3A2, ALDH6A1, ALG1, ALG11, ALG13, ALG3, ALG9, ALX4, ANGPT2, ANK1, ANKLE2, ANKRD11, AP1S2, AP3B1, AP3B2, AP3D1, AP4B1, AP4E1, AP4M1, AP4S1, ARCN1, ARHGAP31, ARHGEF2,
ARID1A, ARID1B, ARID2, ARSL, ARV1, ARVCF, ARX, ASPM, ASPNAT, ASXL1, ASXL3, ATP1A2, ATP5F1A, ATP6V0A2, ATP6V1A, ATP7A, ATPAF2, ATR, ATRIP, ATRX, AUH, AUTS2, B3GALNT2, B3GLCT, B4GAT1,
B9D1, B9D2, BAZ1B, BCAP31, BCL11A, BCOR, BCR, BDNF, BLM, BMP15, BMP4, BPTF, BRAT1, BRCA1, BRCA2, BRD4, BRF1, BRIP1, BUB1, BUB1B, BUB3, C2CD3, CACNA1A, CACNA1B, CARS1,
CASK, CC2D1A, CC2D2A, CCDC47, CCDC88A, CD96, CDC45, CDC6, CDCA7, CDH11, CDK10, CDK5, CDK5RAP2, CDK6, CDKL5, CDON, CDT1, CENPE, CENPF, CEP135, CEP152, CEP290, CEP55, CEP57, CEP63,
CHD7, CHKB, CHN1, CHRNA7, CHRNG, CHUK, CIT, CKAP2L, CLCN4, CLIP1, CLIP2, CLPB, CLTC, CNKSR2, CNNM2, CNOT1, CNTNAP1, COASY, COG4, COG5, COG6, COG8, COL25A1, COL4A1, COMT,
COPB2, COX15, COX7B, CPAP, CPLX1, CPT2, CRADD, CRBN, CREBBP, CRIPT, CRIPTO, CRKL, CRPPA, CSNK2A1, CSPP1, CTBP1, CTCF, CTNNB1, CTNND2, CTSD, CTU2, CUL4B, CYB5A, CYB5R3, CYFIP2,
CYP26C1, DAG1, DCHS1, DCPS, DDB2, DDX11, DDX3X, DDX59, DEAF1, DENND5A, DGCR2, DGCR6, DGCR8, DGUOK, DHCR24, DHCR7, DHDDS, DHTKD1, DHX30, DIAPH1, DISP1, DKC1, DLAT, DLD, DLL1,
DLL3, DNA2, DNM1, DNM1L, DNMT3A, DOCK6, DONSON, DPAGT1, DPF2, DPM1, DPP6, DPYD, DSTYK, DYM, DYNC1H1, DYNC1I2, DYRK1A, EDC3, EEF1A2, EFL1, EFNB1, EFTUD2, EGF, EHMT1, EIF2AK3,
EIF2S3, ELN, EMG1, ENTPD1, EP300, EPG5, ERCC1, ERCC2, ERCC3, ERCC4, ERCC5, ERCC6, ERCC6L2, ERCC8, ESCO2, ESS2, EXOSC9, EXT1, EXT2, EZR, FAM20C, FANCA, FANCB, FANCC, FANCD2,
FANCE, FANCF, FANCG, FANCI, FANCL, FANCM, FAR1, FARS2, FARSB, FAT4, FBLN5, FBN1, FBXO11, FBXO31, FERRY3, FGF12, FGF8, FGFR1, FGFR3, FGFRL1, FH, FIG4, FKRP, FKTN, FLCN,
FLII, FLVCR2, FMN2, FOXG1, FOXH1, FOXRED1, FRAS1, FREM2, FRRS1L, FSHR, FTO, FUT8, G6PC3, GABBR2, GABRB2, GABRD, GABRG2, GAD1, GAS1, GATA4, GBA1, GEMIN4, GFM1, GJA1, GJA5,
GJA8, GJB3, GJB4, GLI2, GLYCTK, GMNN, GMPPA, GMPPB, GNAO1, GNPAT, GORAB, GOT2, GP1BB, GPKOW, GPT2, GRIA4, GRIK2, GRIN2D, GRIP1, GTF2E2, GTF2H5, GTF2I, GTF2IRD1, GTPBP2, H4C3,
HAAO, HACE1, HBA1, HBA2, HCCS, HCFC1, HCN1, HDAC4, HDAC8, HES7, HHAT, HIRA, HMGA2, HMGB3, HMGCL, HNMT, HNRNPU, HSPG2, HUWE1, IARS1, IBA57, IER3IP1, IFIH1, IFT74, IGF1,
IGF1R, IKBKG, INO80, INPP5K, INSR, IQSEC2, ITGA3, ITGB6, ITPA, JMJD1C, KAT6A, KAT6B, KATNB1, KCNA1, KCNA2, KCNA4, KCNAB2, KCNB1, KCNJ11, KCNJ2, KCNJ6, KCNQ1, KCNT1, KCTD7, KDM5B,
KDM5C, KDM6A, KDSR, KIF11, KIF14, KIF15, KIF1A, KIF1C, KIF2A, KIF5A, KIF5C, KIFBP, KIT, KLHL7, KMT2A, KMT2C, KMT2D, KNL1, KYNU, L1CAM, LAGE3, LARGE1, LARP7, LARS1, LAS1L,
LDHD, LEMD3, LETM1, LFNG, LIAS, LIG4, LIMK1, LINGO1, LINS1, LIPT2, LMAN2L, LRP5, LSS, LTC4S, MAD2L2, MAFB, MAN1B1, MAPK1, MAPRE2, MASP1, MBD5, MBOAT7, MBTPS2, MCM4, MCM5,
MCOLN1, MCPH1, MCPH1-AS1, MCTP2, MECP2, MED23, MED25, MEIS2, MESP2, METTL23, METTL5, MFF, MFSD2A, MGAT2, MGME1, MICU1, MIR17HG, MKS1, MMACHC, MOCS1, MOCS2, MPDU1, MPLKIP, MRPS22, MSMO1,
MT-CO1, MT-CO2, MT-CO3, MT-ND1, MT-ND2, MT-ND3, MT-ND4, MT-ND5, MT-ND6, MT-TF, MT-TH, MT-TL1, MT-TQ, MT-TS1, MT-TS2, MT-TW, MTHFR, MTHFS, MTM1, MVK, MYCN, MYH3, MYMK, MYO18B, MYORG,
NAA10, NACC1, NADK2, NAGS, NALCN, NANS, NARS2, NBN, NCAPD2, NCAPD3, NCAPG2, NCAPH, NDE1, NDP, NDST1, NDUFA1, NDUFA11, NDUFA6, NDUFAF1, NDUFAF2, NDUFAF3, NDUFAF4, NDUFAF5, NDUFB10, NDUFB11,
NDUFB3, NDUFB9, NDUFS1, NDUFS2, NDUFS3, NDUFS4, NDUFS6, NDUFS7, NDUFS8, NDUFV1, NDUFV2, NECAP1, NEK9, NELFA, NEUROD2, NF1, NGLY1, NHEJ1, NHP2, NIN, NIPBL, NKX2-1, NODAL, NOP10, NR5A1,
NSD1, NSD2, NSDHL, NSMCE2, NSUN2, NTNG1, NTNG2, NTRK2, NUBPL, NUP107, NUP133, NUP214, NUP37, NUS1, OCLN, OFD1, OGT, ORC1, ORC4, ORC6, OSGEP, OSTM1, OTUD6B, PACS1, PAH,
PAK3, PALB2, PARN, PARS2, PAX3, PAX6, PCDH12, PCGF2, PCNT, PDGFB, PDGFRB, PDHA1, PDHX, PEX1, PEX10, PEX11B, PEX12, PEX13, PEX14, PEX16, PEX19, PEX2, PEX26, PEX3, PEX5,
PEX6, PEX7, PGAP1, PHACTR1, PHC1, PHF6, PHGDH, PIEZO2, PIGC, PIGP, PIGQ, PIGS, PIGY, PISD, PLAA, PLEKHG2, PLK4, PLP1, PMM2, PNKP, PNPO, POC1A, POGZ, POLA1, POLE,
POLG, POLR1A, POMGNT1, POMGNT2, POMK, POMT1, POMT2, POR, PORCN, PPP1R15B, PPP3CA, PQBP1, PRDM16, PRDX1, PRKD1, PRKDC, PRMT7, PRSS12, PRUNE1, PSAT1, PSMC3IP, PSPH, PTCH1, PTF1A, PTS,
PUF60, PUS1, PUS3, PUS7, PYCR1, PYCR2, QARS1, QDPR, QRICH1, RAB11B, RAB18, RAB3GAP1, RAB3GAP2, RAC1, RAD21, RAD50, RAD51, RAD51C, RAI1, RAP1A, RAP1B, RARS1, RARS2, RB1, RBBP8,
RBM28, RBPJ, RELN, REN, RERE, RFC2, RFT1, RFWD3, RIPK4, RIPPLY2, RLIM, RNASEH2A, RNASEH2B, RNASEH2C, RNF113A, RNF13, RNF168, RNPC3, RNU4ATAC, RPGRIP1, RPGRIP1L, RPL10, RPS23, RPS6KA3, RREB1,
RSPRY1, RSRC1, RTEL1, RTTN, RXYLT1, SALL1, SAMD9L, SAMHD1, SARS1, SASS6, SATB2, SBF1, SC5D, SCN2A, SCN3A, SCN8A, SEC24C, SELENOI, SEMA3E, SEMA5A, SET, SETD5, SF3B4, SGPL1, SHH,
SHROOM4, SIK1, SIL1, SIM1, SIN3A, SIX3, SIX6, SKI, SLC12A6, SLC13A5, SLC16A2, SLC1A2, SLC20A2, SLC25A19, SLC25A20, SLC25A22, SLC25A24, SLC2A1, SLC30A10, SLC35A1, SLC35A2, SLC35A3, SLC35C1, SLC45A1, SLC5A6,
SLC6A8, SLC9A6, SLX4, SMAD4, SMARCA2, SMARCA4, SMARCB1, SMARCC2, SMARCE1, SMC1A, SMC3, SMG9, SNAI2, SNAP29, SNRPB, SOX11, SOX2, SOX4, SP110, SPART, SPIDR, SPR, SSR4, ST3GAL3, ST3GAL5,
STAC3, STAG2, STAMBP, STIL, STT3A, STT3B, STXBP1, SUCLA2, SUFU, SUMF1, SYNGAP1, SYNJ1, SZT2, TAF1, TAF13, TAF6, TAPT1, TAT, TBC1D20, TBC1D23, TBC1D24, TBCD, TBCE, TBL1XR1, TBL2,
TBX1, TBX4, TBX6, TCF4, TCTN2, TCTN3, TDP2, TECPR2, TECR, TELO2, TERT, TFAP2A, TGIF1, THOC2, THOC6, TIMMDC1, TINF2, TLK2, TMEM107, TMEM126B, TMEM216, TMEM231, TMEM67, TMEM70, TMX2,
TNIK, TOE1, TOP3A, TP53, TP53RK, TPRKB, TRAIP, TRAK1, TRAPPC11, TRAPPC12, TRAPPC14, TRAPPC9, TREX1, TRIM8, TRIO, TRIP13, TRIT1, TRMT1, TRMT10A, TRPS1, TRRAP, TSEN15, TSEN2, TSEN34, TSEN54,
TTI2, TUBA1A, TUBA3E, TUBA8, TUBB, TUBB2B, TUBB3, TUBB4A, TUBG1, TUBGCP3, TUBGCP4, TUBGCP6, TUFM, TUSC3, TXN2, UBA5, UBE2T, UBE3B, UBR1, UFC1, UFD1, UFM1, UNC80, USP18, VARS2,
VIPAS39, VPS11, VPS13B, VPS33B, VPS37A, WARS2, WASHC4, WDFY3, WDPCP, WDR4, WDR62, WDR73, WHCR, WT1, WWOX, XPA, XPC, XPR1, XRCC2, XRCC4, XYLT1, YARS2, YME1L1, YWHAG, ZBTB16,
ZBTB18, ZC3H14, ZC4H2, ZEB2, ZIC2, ZMIZ1, ZNF148, ZNF292, ZNF335, ZNF592, ZNHIT3
